umbilical hernia
Mus musculus, Rat Genome Database disease ontology annotations

A intestinal disease characterized by the protrusion by part of the intestine though an opening in the abdominal muscles.

Identifier: DOID:0060321
Synonyms: umbilical hernias
Parent terms: is a Infant, Newborn, Diseases; is a Ventral Hernia
Child terms with annotated genes: Axenfeld-Rieger syndrome type 1 (2); Smith-Kingsmore Syndrome (4)
Evidence codes: IMP mutant phenotype; ISO sequence orthology

Genes annotated directly (52):
- Setd5 (SET domain containing 5): ISO from ClinVar PMID:25741868
- Ipo8 (importin 8): ISO from ClinVar PMID:25741868
- Ocrl (OCRL, inositol polyphosphate-5-phosphatase): ISO from ClinVar PMID:21031565
- Actl6a (actin-like 6A): ISO from ClinVar PMID:25741868
- Atn1 (atrophin 1): ISO from ClinVar PMID:30827498
- Mid1 (midline 1): ISO from ClinVar PMID:25741868
- Kcna1 (potassium voltage-gated channel, shaker-related subfamily, member 1): ISO from ClinVar PMID:23349320
- Ltbp4 (latent transforming growth factor beta binding protein 4): ISO from ClinVar PMID:25741868
- Trpm4 (transient receptor potential cation channel, subfamily M, member 4): ISO from ClinVar PMID:21887725
- Ehmt1 (euchromatic histone methyltransferase 1): ISO from ClinVar PMID:25741868
- Col1a2 (collagen, type I, alpha 2): ISO from ClinVar PMID:11288717
- Naa15 (N(alpha)-acetyltransferase 15, NatA auxiliary subunit): ISO from ClinVar PMID:25741868
- Plod1 (procollagen-lysine, 2-oxoglutarate 5-dioxygenase 1): ISO from ClinVar PMID:25741868
- Abcc9 (ATP-binding cassette, sub-family C member 9): ISO from ClinVar PMID:22608503
- Cpt2 (carnitine palmitoyltransferase 2): ISO from ClinVar PMID:25741868
- Cep290 (centrosomal protein 290): ISO from ClinVar PMID:25741868
- Ski (ski proto-oncogene): ISO from ClinVar PMID:23023332
- Fgfr2 (fibroblast growth factor receptor 2): IMP PMID:21238647
- Grin2b (glutamate receptor, ionotropic, NMDA2B (epsilon 2)): ISO from ClinVar PMID:25741868
- Chd7 (chromodomain helicase DNA binding protein 7): ISO from ClinVar PMID:25741868
- Tgfb2 (transforming growth factor, beta 2): ISO from ClinVar PMID:22772368
- Abl1 (Abl proto-oncogene 1, non-receptor tyrosine kinase): ISO from ClinVar PMID:25741868
- Dnmt1 (DNA methyltransferase 1): ISO from ClinVar PMID:28492532
- Wwox (WW domain-containing oxidoreductase): ISO from ClinVar PMID:16199547
- Idua (iduronidase, alpha-L): ISO from ClinVar PMID:11735025
- Fbxl4 (F-box and leucine-rich repeat protein 4): ISO from ClinVar PMID:23993193
- Tnxb (tenascin XB): ISO from ClinVar PMID:25741868
- Gnptab (N-acetylglucosamine-1-phosphate transferase, alpha and beta subunits): ISO from ClinVar PMID:25741868
- Nsd1 (nuclear receptor-binding SET-domain protein 1): ISO from ClinVar PMID:25741868
- Megf8 (multiple EGF-like-domains 8): ISO from ClinVar PMID:25741868
- Rin2 (Ras and Rab interactor 2): ISO from ClinVar PMID:25741868
- Huwe1 (HECT, UBA and WWE domain containing 1): ISO from ClinVar PMID:25741868
- Frem2 (Fras1 related extracellular matrix protein 2): ISO from ClinVar PMID:25741868
- Kmt5b (lysine methyltransferase 5B): ISO from ClinVar PMID:25741868
- Ehmt2 (euchromatic histone lysine N-methyltransferase 2): ISO from ClinVar PMID:25741868
- Otogl (otogelin-like): ISO from ClinVar PMID:25741868
- Mettl23 (methyltransferase like 23): ISO from ClinVar PMID:25741868
- Sox11 (SRY (sex determining region Y)-box 11): ISO from ClinVar PMID:25741868
- Sos1 (SOS Ras/Rac guanine nucleotide exchange factor 1): ISO from ClinVar PMID:17143282
- Qars1 (glutaminyl-tRNA synthetase 1): ISO from ClinVar PMID:25741868
- Slc2a10 (solute carrier family 2 (facilitated glucose transporter), member 10): ISO from ClinVar PMID:16550171
- Utp20 (UTP20 small subunit processome component): ISO from ClinVar PMID:25741868
- Cc2d2a (coiled-coil and C2 domain containing 2A): ISO from ClinVar PMID:19574260
- Kdm5b (lysine demethylase 5B): ISO from ClinVar PMID:25741868
- Sall1 (spalt like transcription factor 1): ISO from ClinVar PMID:28492532
- Hbb-b1 (hemoglobin, beta adult major chain): ISO from ClinVar PMID:11830454
- Trps1 (transcriptional repressor GATA binding 1): ISO from ClinVar PMID:11112658
- Gli3 (GLI-Kruppel family member GLI3): ISO from ClinVar PMID:25741868
- Chrna7 (cholinergic receptor, nicotinic, alpha polypeptide 7): ISO from CTD PMID:22473653
- Notch2 (notch 2): ISO from ClinVar PMID:25741868
- Fgfr1 (fibroblast growth factor receptor 1): IMP PMID:21238647
- Pcsk5 (proprotein convertase subtilisin/kexin type 5): ISO from CTD PMID:18519639

Genes annotated directly: ISO from ClinVar (10):
Pik3ca Cic Aff2 Pibf1 Sox9 Fat4 Kmt2a mt-Co1 Brpf1 Ube2a

Further genes annotated to more specific terms (6):
Pitx2, Hmgn2, Pik3r2, Mtor, Pik3r1, Ccdc40
